MAPK11 (Homo sapiens): relations recorded in curated interaction databases

MAPK11 interacts with APP (BioGRID) [PMID 21832049]; ARHGAP12 (IntAct/BioGRID) [PMID 23602568]; ATF2 (BIND/IntAct/BioGRID/HPRD) [PMID 9235954, 12761180, 15304344, 17254968, 17380123]; ATN1 (IntAct) [PMID 32814053]; BAG3 (BioGRID) [PMID 23824909]; BCL2 (HPRD) [PMID 11495898]; BTRC (BioGRID) [PMID 34703820]; C9orf78 (IntAct/BioGRID) [PMID 21900206]; CCDC8 (BioGRID) [PMID 23602568]; CCND1 (BioGRID) [PMID 10952989]; CPNE6 (IntAct/BioGRID) [PMID 21900206]; CRYAA (IntAct) [PMID 32814053]; CUL7 (IntAct/BioGRID) [PMID 23602568]; DNM2 (IntAct) [PMID 32814053]; DUSP10 (HPRD) [PMID 11359773]; DUSP16 (HPRD) [PMID 11359773]; DUSP2 (BioGRID) [PMID 27432908]; DUSP9 (IntAct/BioGRID) [PMID 23602568, 27432908, 27880917, 28675297]; DYNC1H1 (IntAct) [PMID 32814053]; DYNLT5 (BioGRID) [PMID 14680475]; EEF2K (HPRD) [PMID 12171600]; ELK1 (BIND/HPRD) [PMID 9235954]; ELK4 (BIND/HPRD) [PMID 9235954]; ESR2 (HPRD) [PMID 11579095]; FGFR3 (IntAct) [PMID 32814053].
MAPK11 interacts with GIPC1 (IntAct) [PMID 32814053]; GYS1 (BioGRID) [PMID 14680475]; HDAC1 (BioGRID) [PMID 26344197]; HDAC3 (BioGRID/HPRD) [PMID 15356147]; HTRA2 (BioGRID) [PMID 17906618]; JUN (BIND/HPRD) [PMID 9235954]; KAT5 (IntAct) [PMID 32814053]; KLK6 (IntAct) [PMID 32814053]; KRT1 (IntAct) [PMID 14676314]; LMO3 (IntAct) [PMID 32814053]; MAPK12 (IntAct/BioGRID) [PMID 32707033]; MAPK14 (IntAct/BioGRID) [PMID 21900206, 23602568]; MAPKAPK2 (IntAct/BioGRID) [PMID 11551945, 23602568, 33961781, 35271311]; MAPKAPK3 (IntAct/BioGRID) [PMID 21988832, 23602568, 26186194, 28514442, 32707033, 33961781 and 1 more]; MAPKAPK5 (HPRD) [PMID 9628874]; MAPT (BioGRID) [PMID 9199504, 15632108]; MBP (BioGRID/HPRD) [PMID 15728454, 17906618]; MKNK1 (IntAct/BioGRID) [PMID 23602568]; MTREX (IntAct) [PMID 14676314]; MYB (IntAct) [PMID 14676314]; NOXA1 (BioGRID) [PMID 20110267]; OBSL1 (IntAct/BioGRID) [PMID 23602568]; PAK1 (IntAct) [PMID 32814053]; PKN1 (BioGRID) [PMID 12761180]; PML (BioGRID) [PMID 15273249].
MAPK11 interacts with POLR3D (IntAct/BioGRID) [PMID 21900206]; PPM1D (BioGRID) [PMID 28027003]; PPM1G (BioGRID) [PMID 26344197]; PRKCA (IntAct) [PMID 32814053]; PTPN5 (BioGRID) [PMID 28675297]; PTPN7 (BioGRID) [PMID 27432908]; PTPRR (BioGRID) [PMID 27432908]; RPS6KA4 (BioGRID) [PMID 33961781]; RPS6KA5 (HPRD) [PMID 9687510]; SETDB1 (IntAct) [PMID 32814053]; SH2D1A (BioGRID) [PMID 9235954]; SMN1 (IntAct) [PMID 32814053]; SMN2 (IntAct) [PMID 32814053]; SOCS3 (IntAct/BioGRID) [PMID 21900206]; SP1 (IntAct) [PMID 14676314]; TAB1 (IntAct/BioGRID/HPRD) [PMID 11847341, 25241761]; TARDBP (IntAct) [PMID 32814053]; TP53 (IntAct) [PMID 17254968]; VARS1 (IntAct/BioGRID) [PMID 23602568]; YTHDF2 (BioGRID) [PMID 36736316]; YWHAG (IntAct) [PMID 32814053]; ZNHIT1 (IntAct/HPRD) [PMID 17380123].